# GO0004806 triglyceride lipase activity

Organism: Mus musculus
Source: miEAA, miRWalk GO mature

microRNAs (3):
mmu-miR-30e-5p mmu-miR-124-3p mmu-miR-467b-5p
